Organism: Homo sapiens
Source: Enrichr library Elsevier Pathway Collection
Set type: genes taking part in a curated pathway
Resource: http://www.transgene.ru/disease-pathways/

Genes (13):
EDN1 PDGFB PDPK1 AGER FN1 NFKBIA TGFB1 NOS3 IGF1 KRAS AKT1 SOD2 ARG2

Gene list: Advanced Glycation End Products in Diabetes or Age Related Erectile Dysfunction
